# ZIC5 (Zic family zinc finger 5)

Organism: Homo sapiens
Source: ChEA3 tissue library, muscle
Content: genes co-expressed with the factor in samples of this tissue

Co-expressed genes (300):
BARHL2, ZIC2, CKMT1B, HOXD13, RPS2, SPDYC, NKX2-8, CRYGD, MNX1, RP5-862P8.2, CDC7, CKMT1A, EXO1, RBM11, MAP7D2, RADX, SFTA3, NKX2-1, CDC25A, IRS4, PDX1, HMX2, RP6-24A23.6, SLAIN1, FOXG1,
RFC5, PRDM13, DMBX1, FOXB1, NKX2-4, RNF138, NKX2-2, NMU, DLX4, FANCI, PARP1, CAMKV, FOXC1, NUP210, CDT1, PLAC1, FANCD2, DHFR, RPS4X, RP11-819M15.2, GSTM3P1, GLA, NUP205, GFI1, HMX1,
E2F6P4, USP1, BEX5, BLM, LBR, KLRG2, HMGN2, MAGEB2, RFC3, H2BW1, MYBL2, UTF1, AP000936.1, CSNK1E, NUP62CL, SCML2, RNASEH2A, NCAPD3, SMC1A, NCAPG2, GLB1L2, HEY1, CDC45, DTL, YWHAE,
ASF1B, CARMIL3, EN2, MZT1, RRP1B, CBY2, FANCA, DUSP9, AGK, CDC6, CALCB, FOXRED2, MAD2L1, E2F2, BEND4, RFC2, RDM1, MYT1, RAD54L, ANKRD34B, ALG6, RRM2P3, PYGL, AC007919.18, BCOR,
RP11-746P2.3, CD19, SP9, MCM4, ZIC3, TP73, SMIM45, TICRR, NKRF, ZWINT, HOXD10, NUP133, LARGE2, EEF1G, HPRT1, HAUS6, DCLRE1A, TIMELESS, CDK2, MCM2, PMAIP1, DARS2, PRELID1P1, HDAC1, PRSS30P,
RUMY4, COCH, ZBTB33, GLO1, RAB6D, RAD51AP1, SEPTIN3, SRP9, MAPK8IP2, MIS18A, SLC27A2, SYNGR4, PRR14, MCM10, MCM3, EME1, UPF3B, AC091654.7, DDX12P, PCNA, ERO1B, POU3F2, HNRNPA1, NEMP1, CASP2,
RHBDL3, RPL7A, CRYGFP, SERBP1, GINS1, CDCA5, RPL36A, NCAPH, CCT4, RBBP4, GRID2IP, TMEM106C, TROAP, SCML1, XRCC6, RPL4, DONSON, ERCC6L, HMGN1P35, SNRPB, ESPL1, BORA, MCM7, TOMM20, PRC1,
AD000091.3, SLC35B4, RUMY2, HMGN1, FBXO5, PTGES3, NUSAP1, PRSS16, CDK1, GLDC, RECQL4, LIG1, ARF1, ZNF24, RPSA, HOXA5, RP11-599J14.2, CDCA7, RBBP7, BRCA1, TCOF1, PKMYT1, RP11-22B23.1, RNF40, SHISA8,
EDARADD, ESX1, RAC3, SASS6, MAP7, SNX10, DSN1, RP11-889L3.4, FEN1, DDX11, HMGN2P31, LMX1B, DEPDC1, HOXB9, NUCKS1, CNOT6, FIGNL1, SPINK2, RRM1, RPL39, CENPH, GEMIN4, FOXM1, FAM199X, P2RX2,
ZCCHC12, PPP1R8, POLA2, MAGEB18, JPT2, GPRASP2, RHOXF1P3, GMNN, INTS14, GTPBP3, RP11-423H2.1, HMGN2P6, FANCG, PAX9, GRK6, MCM6, PHGDH, PRPS1, GPR27, RPA2, RFC4, CCSAP, MSH2, RUMY1, HBQ1,
CLPSL2, EMX1, NDC1, GPR180, HASPIN, SSRP1, UBA2, PABIR2, CCDC117, CENPU, H1-0, ARHGAP19, RPRD1A, NEIL3, NUP160, CHTF18, PRIM1, ZNF503, C1QBP, MDC1, YARS1, SMC4, SFXN1, MCIDAS, TUBA1B,
HNRNPA2B1, CSE1L, KRT222, MMD2, RHOV, ACAD11, ARHGEF39, RPL8, POLE, BIRC5, PSAT1P1, FMR1, TUBG1, SLC18B1, BARX2, KIF22, SMARCD1, AURKB, POU3F3, PKN3, IQGAP3, NEK2, MSH6, MTFR2, BEX2
